Organism: Drosophila melanogaster
Source: Gene Ontology annotations
Aspect: molecular function
Evidence codes: IDA direct assay; IEA electronic annotation; ISS sequence or structural similarity

Genes annotated directly (3):
- Regnase-1 (Regnase 1): enables, ISS PMID:31195914
- Sid (Stress induced DNase): enables, IDA PMID:25083901
- Smg6 (Smg6): enables, IDA PMID:17053788

Genes annotated directly: enables, IEA (4):
Dis3l2, Dis3, Rat1, Ire1

Shown not to apply (1):
- Ude (Uracil-DNA degrading factor): enables, IDA PMID:21134127

Further genes annotated to more specific terms (70):
AGO1, AGO2, AGO3, aub, CG10214, CG11269, CG11980, CG12375, CG12917, CG13690, CG14062, CG14118, CG14120, CG16790, CG2124, CG2145, CG2972, CG31759, CG32075, CG33346, CG3819, CG42360, CG6839, CG9117, Clp,
Cpsf73, cu, Dcr-1, Dcr-2, drosha, EndoG, EndoU, Exd2, Fen1, IntS11, ldbr, mldr, Nbr, PAN2, pcm, piwi, PNPase, PolrMT, Pop1, Pop2, Rai1, Rexo5, RNASEK, RNaseMRP:RNA, RNaseP:RNA,
RNaseX25, RNaseZ, rnh1, Rpp14a, Rpp14b, Rrp6, Rtc1, Snp, Swt1, Tengl1, Tengl2, Tengl3, Tengl4, Trax, Tsen2, Tsen34, Tudor-SN, twin, WRNexo, zuc

GO term: RNA nuclease activity
Catalysis of the cleavage of phosphodiester bonds in chains of RNA.
Identifier: GO:0004540
Synonyms: ribonuclease activity
Parent terms: is a nuclease activity; is a catalytic activity, acting on RNA
Child terms with annotated genes: RNA endonuclease activity (57); RNA exonuclease activity (22); tRNA-specific ribonuclease activity (8); double-stranded RNA-specific ribonuclease activity (3)
